Organism: Mus musculus
Source: singleCellBase
Tissue: Sinus node

Markers, PMID 31253831 (1):
- Ucp1 Cidea Prdm16 Ppargc1b Pparg

Markers, PMID 31253831 (1):
Lep Ghr Slc1a5 Pde3b Sorbs1 Acsl1 Adipor2

Markers, PMID 31253831 (1):
Ghr Slc1a5 Pde3b Sorbs1 Acsl1 Adipor2

Cell type: Adipocytes, Sinus node
Papers: Quantitative proteomics and single-nucleus transcriptomics of the sinus node elucidates the foundation of cardiac pacemaking
